Organism: Homo sapiens
Source: Enrichr library Rare Diseases GeneRIF Gene Lists
Set type: genes associated with a disease
Resource: https://www.ncbi.nlm.nih.gov/gene/about-generif

Genes (14):
- CACNA1A (calcium voltage-gated channel subunit alpha1 A)
- DPYSL5 (dihydropyrimidinase like 5)
- ERC1 (ELKS/RAB6-interacting/CAST family member 1)
- HLA-B (major histocompatibility complex, class I, B)
- HLA-DQA1 (major histocompatibility complex, class II, DQ alpha 1)
- HLA-DQB1 (major histocompatibility complex, class II, DQ beta 1)
- HLA-DRB3 (major histocompatibility complex, class II, DR beta 3)
- IL10 (interleukin 10)
- LAMA4 (laminin subunit alpha 4)
- LAMA5 (laminin subunit alpha 5)
- LAMB2 (laminin subunit beta 2)
- SOX1 (SRY-box transcription factor 1)
- SYT2 (synaptotagmin 2)
- TNF (tumor necrosis factor)

Gene list: Lambert Eaton myasthenic syndrome
